Organism: Homo sapiens
Source: Probes & Drugs

Targets (12):
- ALOX12 (arachidonate 12-lipoxygenase, 12S type): biochemical pActivity 5.52
- FBXO3 (F-box protein 3): biochemical pActivity 4.7
- HSP90AA1 (heat shock protein 90 alpha family class A member 1): biochemical pActivity 5.37
- HTT (huntingtin): biochemical pActivity 5.35
- KDM4E (lysine demethylase 4E): biochemical pActivity 4.4
- LEF: biochemical pActivity 5.9
- LMNA (lamin A/C): biochemical pActivity 4.95
- PF3D7_1443900: biochemical pActivity 5.36
- RORC (RAR related orphan receptor C): biochemical pActivity 5.43
- SKA: biochemical pActivity 5.83
- TP53 (tumor protein p53): biochemical pActivity 6.0
- TSHR (thyroid stimulating hormone receptor): biochemical pActivity 4.8

Compound: WAY-304053
